decreased GTP binding
Schizosaccharomyces pombe, PomBase single-locus phenotype annotations

A molecular function phenotype in which occurrence of GTP binding by a gene product (usually a protein) in a mutant is decreased. The affected gene product may be encoded by the mutated gene, or by a different gene.

Identifier: FYPO:0001529
Synonyms: reduced GTP binding
Parent terms: is a abnormal GTP binding

Genes whose perturbation gives this phenotype (6):
- rga7 (Rho-type GTPase-activating protein Rga7): rga7+ (wild_type, Overexpression, Western blot assay) PMID:18793338
- rgf1 (RhoGEF family guanine nucleotide exchange factor Rgf1): rgf1delta (deletion, Western blot assay) PMID:19037094; rgf1delta (deletion, Western blot assay) PMID:39509469; rgf1deltaPH (partial_amino_acid_deletion, Knockdown, Western blot assay) PMID:39509469; 2 more
- rhb1 (Rheb GTPase Rhb1): rhb1-V17G (amino_acid_mutation, Not assayed or wild type, Enzyme assay data) PMID:16262791
- ryh1 (Rab family GTPase Ryh1): ryh1-T25N (amino_acid_mutation, Not assayed or wild type, Enzyme assay data) PMID:20623139
- rga2 (putative Rho-type GTPase-activating protein Rga2): rga2+ (wild_type, Overexpression, Western blot assay) PMID:18793338; rga2delta (deletion, Western blot assay) PMID:18793338
- rga6 (Rho-type GTPase-activating protein Rga6): rga6+ (wild_type, Overexpression, Western blot assay) PMID:18793338
